postsynaptic density protein 95 clustering
Bos taurus, Gene Ontology annotations

The clustering process in which postsynaptic density protein 95 (PSD-95) molecules are localized to distinct domains in the cell membrane. PSD-95 is mostly located in the post synaptic density of neurons, and is involved in anchoring synaptic proteins.

Identifier: GO:0097119
Synonyms: Dlg4 clustering; post-synaptic density protein 95 clustering; PSD-95 clustering
Parent terms: is a protein localization to membrane; part of postsynaptic membrane organization; part of postsynaptic density organization
Aspect: biological process
Evidence codes: IEA electronic annotation

Genes annotated directly (2):
- NLGN2 (neuroligin 2): involved in, IEA
- RELN (reelin): involved in, IEA
